Acute Myeloid Leukemia
Homo sapiens, Harmonizome dataset DisGeNET Gene-Disease Associations

Clonal expansion of myeloid blasts in bone marrow, blood, and other tissue. Myeloid leukemias develop from changes in cells that normally produce NEUTROPHILS; BASOPHILS; EOSINOPHILS; and MONOCYTES. (Experimental Factor Ontology, EFO_0000222)

Link: https://www.disgenet.org/browser/0/1/0/C0023487
Set type: disease
Association: gene-disease associations curated from genetic association studies
Measurement: genetic association by data aggregation from genome-wide association and other genetic association studies

Genes (679):
DRAM2, CAPG, FUT4, BLM, PRKN, LYL1, DAPK1, SUMO1, PPARG, SH3BP4, RNF34, ANXA3, PRKCA, CD14, F13B, HOXB2, TBL1XR1, ASXL1, PRF1, CDKN2C, PDPN, RERE, SCT, ADCY9, HSPB1,
ALB, TP53, PCLAF, DCTN4, ABO, MRPL28, PLAAT4, IL7R, FEN1, AGRN, ABL2, PIK3CB, CDC25C, S100A10, EFNA4, GSTM1, RHOF, PPIG, EPHX1, RAB8A, PRAM1, NUP43, TNFSF10, CBLL2, TFEB,
SYBU, TGFB1, PTPRC, RNPEP, GLB1, RNF8, ACTB, MVP, CSF2, NCOR2, ITGB2, ERBB2, GSTP1, NFE2L2, TNFRSF10C, FOXO3, CAD, CCL7, KLRB1, CASP8, PCGF2, DNMT3A, KDM3B, ANXA6, MPO,
CRLF3, RAF1, CD19, SMPD1, CD47, RAB40B, ZMPSTE24, CSF3, PIN1, PDLIM7, KRABD4, NRAS, ARID1A, F9, FOXC1, ITGAL, DTNA, IRF9, H1-0, KLK4, MBD2, HNMT, FGFR1, ENAH, ZBTB16,
SET, HSPG2, INPP4B, HDAC1, FLT1, DAXX, ASB2, AR, WT1, RAB7B, CCNA2, TRAP, PTGDR2, ETV6, ELANE, CD44, TNFRSF10A, BCORL1, AQP7, ITGAX, GNL3, IRF8, CGB5, UBD, MCL1,
RXRA, AS3MT, PLSCR1, VSIG4, HOXA9, MSTO1, CDH1, CXCR4, XRCC1, HFE, NCOA3, CLEC4D, HES1, PFAS, RUNX1T1, MT-CO1, FLG, SMC1A, ID2, CD52, EPS15, TACR1, EIF4G2, HDAC9, MAPK14,
EBP, ANXA4, PRDX5, NGFR, IRF1, EHD3, GTF2H1, ATG5, BMP4, SVIL, VAV1, CXCL8, TNFSF13B, KAT2A, MZF1, THBS1, TIMP1, BCL2, CUX1, CHIC2, ERG, KLF6, SOAT1, SMAD4, TP63,
SPRY4, SUMO2, CEACAM7, MECOM, PRKCB, RNF112, PSIP1, SGK1, MX1, PIK3CA, MYC, ATN1, SEPTIN6, MAP2K7, GABPA, FNDC3B, KDM6A, PTCRA, LMNA, LIN28A, LGALS12, LEF1, SPI1, ANXA8L1, FH,
AIRE, MRE11, CDKN2B, MYBL1, ABCC1, GPSM3, HOXC5, MFAP1, TWIST1, ZNF451, NCR3LG1, DEK, F10, CAMP, MAPK3, SFRP1, TRH, CDKL1, ABCB1, FHL2, CGB3, PSG5, NCR3, MSC, PIAS1,
WIF1, MAPK8, RNF4, CNTNAP1, ODC1, BCAR1, EP300, SGSM3, PIK3CD, CCNE1, NFIL3, BRCA1, STAT1, ADAMTS13, RNASE3, LGALS3, MLLT1, MATN1, XBP1, RIN1, STAT5A, CDK20, NCOR1, CEBPE, LMNB1,
PBX1, DEFA3, PVR, SYT1, KIT, TGM2, VEGFA, WNK1, ASPG, AKT1, FLT3, CST3, PPM1D, RMDN1, NF1, HK3, IKBKG, JAK1, NEDD8, EIF4EBP1, NUP98, TGM1, IL10, VOPP1, KHDRBS1,
SYNGR1, MARCKSL1, CDK6, ADCY7, STMN1, CD9, OPRK1, GFI1, CCND1, TCEA2, PECAM1, PTGDS, ALOX12, ST13, KMT2C, PIWIL2, MAPK1, PHF8, SUMO3, GPRC5A, CEBPA, TXNIP, NAT1, CPOX, RMDN3,
BRD4, JAK2, OVCA2, NDRG1, LAMP1, APRT, EML4, CD84, PLG, ANXA5, CTSG, PADI4, CDK1, BCOR, DAP, HTR3A, XAB2, ZMYM2, KLRK1, WIPI2, RET, DHX15, IFI30, CD68, SLC1A2,
SMYD5, CHMP5, DHDDS, GINS2, IGFBP3, SF3B6, ARHGAP24, CTSZ, IL6, ATG7, NSD1, IDH2, BIK, EHMT2, CDKN1B, DAPK2, EZH2, CEBPB, PICALM, RUNX2, IL1A, HIPK2, NOG, HCK, GSTK1,
BMP2, THRA, PHB1, PNPLA2, RGS2, CDKN2A, SP140, MYH11, UCN, S100A9, ZBTB32, ATP1B1, FIP1L1, RARG, CAPN2, MAP3K10, NUMA1, ASXL2, RASSF1, TNF, RUNX1, ACTL6A, CBR1, CBFB, PSG8,
AQP9, CD6, CHST3, NR1D1, BIRC5, ZFP36, LBR, IL3, HAVCR2, MPL, LAMTOR2, CTSH, HMGN2, TRIO, GATA2, JAG1, TET2, PRRT2, F2RL1, RASGRP1, EPO, PRC1, EGR1, ATP6AP2, CCNB1,
GSK3B, RAD21, FAS, PMAIP1, AGL, ABL1, GORASP1, DLK1, NCF1, ELAVL1, HPGDS, ARSD, UVRAG, KMT2A, CEACAM5, WLS, ENO2, HPRT1, TYMS, NUP62, WIPI1, NAE1, CDK2AP2, CD34, CCR7,
RACK1, CKAP4, ANXA8, IER3, DERL2, NABP1, MPST, PRKAR1A, ABCC8, CSF1R, FANCB, WDFY3, TBX22, IL15, GAS2L1, H1-2, REG1A, LPP, PHGDH, MYB, SQSTM1, HSP90AA1, ZBTB7A, AFF1, IRF2BP2,
DNMT1, TOP2B, AGTR2, CEBPD, BLZF1, SEPTIN9, GSTT1, NR0B2, NME1, CGB8, CEACAM3, NTRK3, STAT2, AGPAT2, VIM, ISG15, PSMC6, CTNNA1, GLI1, HIF1A, UBA7, MYCBP2, PIR, RPP14, KLF15,
PLAT, FOXO1, MLF1, ASMTL, TCHP, CGA, U2AF1, HOXA1, CD38, CTCF, TNFAIP2, CD33, BCR, RARB, THBD, SENP3, IL1B, UBE2E2, CD2, BAX, KLRC4-KLRK1, E2F1, ID1, FUT1, EGF,
FZD9, NXT1, UBE2L6, TRIM16, IDH1, ALK, WNT5A, ALOX5, TSC2, MUL1, GFRA1, ANXA2, CRYBA1, EYA2, LGALS1, DMTF1, SMO, TP73, SLCO6A1, POU4F1, PRAME, S100A8, HMGN1, CCND2, PXDN,
GABARAPL2, BACH2, MN1, BMP6, MBD3, GPR180, VDR, LPAR1, CCNA1, PIK3CG, PTK2B, SRGN, LPA, PRDX3, FXYD6, MGMT, MLLT10, PSG2, XPR1, ERBB4, SDHD, GDNF, MAP2K1, CREB1, BRAF,
HIC1, FASLG, BCL11A, PTPN11, AURKB, USP18, MMP9, GTF2I, NOTCH1, CDKN2D, CASP10, NUP214, NHERF1, GHR, HGF, ANPEP, PTF1A, CHEK2, TXNRD1, SH3GL1, IL18, SLC25A10, IFNG, NECTIN2, RAP1GAP,
PTGS1, PEG10, KLRD1, EGFR, MEIS1, NPM1, PRDX4, CCL5, CYP26A1, IL4, LCP2, RGCC, F3, PTPN6, USP48, MDM4, IL18R1, TERT, PTPA, KDM1A, ARID3A, RMDN2, CHPT1, SPARC, ATXN1,
SRA1, SWT1, STAT5B, F2, DISC1, HOXD3, SUB1, UBE2I, F13A1, GLI2, EPHB2, PTGS2, SHB, XPO1, TFRC, CNR2, PDE4B, IL17A, RPE65, TNFRSF10D, NCAM1, PDGFRB, POLD1, APAF1, LMO2,
HHEX, LMNB2, TSHR, DIO3, STAT3, PDCD4, ICAM1, ATRX, CASP3, TPMT, DKK1, FGF13, PAX5, BAALC, TGFA, PTEN, TBC1D9, ARID1B, CASP7, G0S2, CRABP1, HLA-DRB1, SOD1, PML, ITGAM,
IL23A, QRSL1, SP100, MSH3, ANXA1, AIDA, RELA, TRIB3, FCGR1A, SUZ12, HSP90AB1, BCL6, EOMES, MCM2, USP37, CYP2B6, FOS, ABCC11, PGR, MET, CENPV, VHL, PIM2, CDKN1A, TUBB2A,
RARA, SMARCA4, RUNX3, KRAS
